# negative regulation of blood vessel remodeling

Organism: Homo sapiens
Source: Gene Ontology annotations
Aspect: biological process
Evidence codes: IEA electronic annotation; IMP mutant phenotype

Any process that decreases the rate, frequency or extent of blood vessel remodeling, the reorganization or renovation of existing blood vessels.

Genes annotated directly (2):
- BCR (BCR activator of RhoGEF and GTPase): involved in, IEA
- CST3 (cystatin C): involved in, IMP PMID:10545518

Identifier: GO:0060313
Synonyms: down-regulation of blood vessel remodeling; negative regulation of blood vessel remodelling
Parent terms: is a negative regulation of tissue remodeling; is a negative regulation of developmental process; is a regulation of blood vessel remodeling
Regulates: negatively regulates blood vessel remodeling
